# Diabetes mellitus autosomal dominant type II (disorder)

Organism: Homo sapiens
Source: Enrichr library DisGeNET
Set type: genes associated with a disease
Resource: https://www.disgenet.org

Genes (9):
ABCC8, GCG, GCK, GCKR, HNF1A, HNF4A, KCNJ11, PDX1, TGFB1
